Organism: Mus musculus
Source: Enrichr library Allen Brain Atlas
Set type: genes expressed above or below the brain average in a brain structure
Resource: http://www.brain-map.org/

Up-regulated or higher (301):
Ddx3y, Mctp1, Aldob, Rnase9, Tshr, Gabrr2, Marchf1, CYP2C9, C9ORF116, Lrp4, Trp53i13, C5ORF45, Smad2, Higd1c, Kcnk4, Art3, Pcdha2, Zkscan14, Irak1bp1, LOC102723899, Entpd8, Baiap2l2, Mbd4, Vwf, Gpat3,
Fat4, Alpk1, Sars2, Shmt2, Il1a, Selplg, Dcx, Capsl, Lipt1, Ambp, Myo1a, Ube2e3, Prf1, ZNF444, Smyd1, Gjb4, Hoxc9, OR7C1, Iqck, Tbc1d12, Naaladl2, Nhlrc3, Mov10l1, Dll1, Rapsn,
Ubd, Rtn4ip1, Cd180, Colec10, Nmur2, Helt, Nubpl, SLCO1A2, Cd48, Ankrd1, Uxt, Kank3, Gpat2, Ppp3r2, Ppp1r3b, Bst1, Ube2u, Mixl1, Fgr, Ankfn1, Pum1, Slc22a6, Kank1, Gimap8, Scn3a,
Mipol1, Gk2, Chrne, Vac14, Slc1a7, Tdrd6, Sox17, Figla, Tekt3, Tchp, Nccrp1, Sun3, Dut, Rdh12, Psma8, Chmp6, Csn3, Cercam, Adck5, Gk5, Aqp8, Or52i2, Rorc, Wnt5a, Usp42,
Usp37, HLA-A, Sfrp4, Edil3, Nudt15, Polr1h, Srpx, Plch1, Bmp2k, Vdr, Gemin6, Bard1, Ppp6c, Pkd1l1, Cr2, Zfp786, Pglyrp3, Gprc5a, Dnajc19, Nhlh1, Bbx, Kcnh6, Aco1, Wdr27, Lrrc19,
Rab44, Nup210l, KIAA0040, Ptpmt1, Ly9, Ranbp17, Wif1, Slc7a7, Angptl3, Dnmt3l, Krt17, Cox7a1, Pex12, Sh2d6, Hpse2, Tpo, C1d, Sycp3, Gabpa, Neil2, Klhl32, Dsg1a, C1qtnf6, Tent5d, Ugt2a1,
Ticam1, Slc44a5, S100a4, Cox15, Zfp2, Crabp1, Tmem64, Pias3, Rnf138, Gadd45g, Cdh16, Slc38a5, Ift54, Mrgprd, Dytn, Astl, Hoxb4, E4f1, Npc1l1, Sec61b, Arhgap42, Prdm1, C9ORF43, Mtm1, Akap7,
Chek1, Fam180a, Ap1m2, Or4k5, Trp53, Cldn7, Pcdha1, Adamts13, Adam7, Mmp21, Slc12a1, Ceacam20, Plpp5, Igsf1, Tbc1d5, Rasl12, C3ORF67, Myot, Bivm, Clec1b, Pcdh18, Gdpd4, Nsun3, Acvrl1, Cdc14b,
Lyzl1, Eri1, Oip5, Pld4, Tceanc, Cpsf4l, Abcb11, Clec4a2, Gpr141, C18ORF21, Smyd3, Grk5, Sirpb1a, Atg4a, Ankrd17, KIF4A, Nat8b-ps, Pnpla5, Itgad, Aspm, Epcam, Tdrd7, Fscn2, Rac3, Ccdc146,
Ppp1r35, Elovl7, C1ORF52, Nhp2, Brpf3, Tfpi2, Cdkn2a, Nr1h4, Galnt7, Smpx, Slc22a2, Ikzf4, Spata25, Ptpn1, Sema4d, Gprc6a, Bahcc1, Serpinb13, Fer1l5, Rhoh, Cst6, Hspg2, Pm20d2, Lmx1b, Zfp639,
Hoxd13, Tex9, Dcst1, Or51d1, Ccnyl1, Igf1, Sox6, Fgf4, Cldn9, Cd80, Tfap2e, Bfsp2, Tnfsf13b, Mamstr, Klhl25, Fbxl7, Ddr2, Nbeal2, Ghrl, Aipl1, A3galt2, Rxfp1, Gxylt1, P2ry14, Il1rl2,
Xirp1, Guf1, Igbp1, Lilrb4a, Wdr25, Or52l1, Kcng2, Wdr45, Dedd, Srd5a2, Tafa4, Aanat, Gata5, R3hdml, CMTM2, Endog, Pter, OR8H1, Duox1, Fcer1g, Aldh3a1, LOC100505767, Tgds, Il36a, Ptprh,
Neurog2

Down-regulated or lower (300):
A4gnt, Abhd3, Acads, Acrbp, Acsm5, Adap2, Adpgk, Adss1, Afp, Aga, Agtr2, Aifm2, Amdhd1, Angptl1, Ank1, Antxr1, Anxa10, Anxa5, Ap4b1, Apol6, Araf, Arhgap9, Arl6ip6, Armc7, Arrdc2,
Aspg, Tat, Atg2a, Atp13a4, Atp2a3, Atp4a, Atp6v1g3, Baz2b, Bcl2l14, Birc7, Blzf1, Bola3, Bphl, Btd, C11ORF49, C11ORF63, C11ORF88, C14ORF105, C14ORF37, C1ORF194, C1ORF198, C6ORF211, C7ORF55, C8ORF82, Cabp4,
Cachd1, Cad, Cpb1, Card9, Ccdc137, Ccr7, Cd40, Cd69, Cdc25a, Cdc50b, Cdh22, Cdkn2d, Cela2a, Cenpl, Chrm2, Chst3, Cidec, Clcnka, Cldn16, Clec4n, Cndp2, Col15a1, Cox6b2, Cpa2, Crot,
Csrp3, Ctbs, Ctsk, CXORF57, Cyp1a2, CYP4A22, Cys1, Ddx46, Ddx60, Dele1, Dnajc12, Dnlz, Dnm3, Dpf2, Dpy19l4, Dtx3l, Ece1, Ecm2, Efcab9, Eif2ak1, Elovl5, Epn3, Esrp2, Etfrf1, Exosc4,
Fam151b, Fam89a, Fbln5, Fbxo44, Fbxw8, Fcgbp, Fkbp14, Fkbp7, Foxd2, Fshb, Gcnt3, Gfi1, Gfra4, Ggh, Ghr, Gpam, Gpatch2, Gpld1, Gpx1, Greb1, Grhpr, Gsto1, Haao, Hcn2, Heca,
Heyl, Hhipl1, HIST1H2BI, Htr4, Htra2, Ifng, Il33, Inpp4b, Insl5, Iqsec3, Itk, Itprid1, Kctd18, Kif9, Klb, Krt16, Krt18, Krt27, Lama1, Lamtor2, Larp4b, Lig1, Limk1, Lipk, LOC100652824,
Lox, Lrrc39, Lrrc69, Lsm14b, Ly75, Macrod1, Gckr, Mapkapk3, Mapkapk5, Marchf2, Mastl, Mcat, Mcc, Mcts1, Med6, Mepce, Mettl15, Mettl6, Mfap4, Mmp15, Mrgprf, Mrpl39, Msl1, Msn, Mtmr2,
Mtus1, Mybl2, Myo6, Naga, Nat1, Nfkbib, Nkain1, Nkapl, Nr1h3, Nsmaf, Nt5c1b, Nudt12, Nup37, Nxn, Ogg1, OR51T1, Osbpl6, Oxnad1, P2ry2, P4ha3, Paqr7, Pard3b, Pard6a, Pcdhgc3, Pdcd1lg2,
Pdk3, Phactr4, Phf10, Pik3c2b, Pirb, Pla2g5, Plin4, Plk1, Pmel, Pnpla3, Pole2, Pou2af1, Ppcs, Ppp1r14d, Ppp4r1, Prodh2, Prss42, Ptprcap, Rab30, Rabl2, Rbm8a, Rbms3, Rcan3, Rgs17, Rhbdf2,
Rnf14, Romo1, Rps24, Rrp12, Saxo4, Scx, Sdsl, Septin6, Sftpd, Sgo1, Sharpin, Siah3, Sigmar1, Sirt6, Sla2, Slc25a20, Slc30a8, Slc3a1, Slc43a1, Slc4a2, Slc7a10, Slc7a6, Slitrk6, Sncg, Sned1,
Snip1, Snx31, Snx7, Sox21, Spag6, Spata4, Spdya, Spink5, Spz1, St6galnac1, St8sia6, Stat5b, Taf5, Tbc1d16, Tcf19, Tgif1, Tgm1, Thbs1, Thg1l, Tie1, Tlr3, Tmc5, Tmem213, Tmie, Tnnt3,
Tnrc6a, Top3a, Treh, Trim26, Trim42, Tsfm, Ttc21a, Ttll7, Txnl4a, Tyw1, Ubac1, Ube2d2a, Ube2r2, Ubp1, Uck2, Ush1c, Ush2a, Vamp1, Vsig8, Wdpcp, Yipf2, Zfp322a, Zfp92, ZNF777, Znhit6

Set: Infralimbic area, layer 1
